DrugBank Drug Targets
Organism: Homo sapiens
Source: Harmonizome
Sets of proteins targeted by drugs by manual literature curation

HE2000: G6PD
4-Fluorobenzylamine: PRSS1
Icodextrin: AMY2A
Methylnaltrexone: OPRK1, OPRM1
2,6-dicarboxynaphthalene: HBA1, HBB
Ginkgo biloba: GABRA1, GABRB2, GABRG2, GLRA1, PLA2G2A, SLC6A2
Sucrose: ACTA1, ATOX1, LYZ, RTCB
  Sucrose is a disaccharide formed by glucose and fructose units joined by an acetal oxygen bridge from hemiacetal of glucose to the hemiketal of the fructose. (Chemical Entities of Biological Interest Ontology, CHEBI_17992)
Roxithromycin: ABCB1, CYP2B6
Malonic acid: SNRPA, SRC
  An alpha,omega-dicarboxylic acid in which the two carboxy groups are separated by a single methylene group. (Chemical Entities of Biological Interest Ontology, CHEBI_30794)
Pyrazole: ADH1C
  A monocyclic heteroarene that is a five-membered organic heterocycle containing two nitrogen atoms at positions 1 and 2. (Chemical Entities of Biological Interest Ontology, CHEBI_14973)
CNF1010: HSP90AA1, HSP90AB1
Lamotrigine: ABCB1, SCN2A, UGT1A3, UGT1A4
  A member of the class of 1,2,4-triazines in which the triazene skeleton is substituted by amino groups at positions 3 and 5, and by a 2,3-dichlorophenyl group at position 6. (Chemical Entities of Biological Interest Ontology, CHEBI_6367)
Rifapentine: CYP3A43, CYP3A7
Teriparatide: PTH1R
Lubiprostone: CBR1, CLCN2
Tesamorelin: GHRHR
Belimumab: TNFSF13B
Cyclizine: HRH1, SULT1E1
Guanosine: PNP
  A purine nucleoside in which guanine is attached to ribofuranose via a beta-N(9)-glycosidic bond. (Chemical Entities of Biological Interest Ontology, CHEBI_16750)
Phosphocholine: CRP, ELSPBP1
  The phosphate of choline; and the parent compound of the phosphocholine family. (Chemical Entities of Biological Interest Ontology, CHEBI_18132)
2-Carboxyethylphosphonic Acid: TPI1
AL7099A: CA2
(1R)-1,2,2-TRIMETHYLPROPYL (S)-METHYLPHOSPHINATE: ACHE
Carprofen: PTGS1, PTGS2, SLC22A6
  Propanoic acid in which one of the methylene hydrogens is substituted by a 6-chloro-9H-carbazol-2-yl group. A non-steroidal anti-inflammatory drug, it is no longer used in human medicine but is still used for treatment of arthritis in elderly dogs. (Chemical Entities of Biological Interest Ontology, CHEBI_364453)
Cinoxacin: SLC22A6
CRA_7806: PRSS1
Rivastigmine: ACHE, BCHE
2-Hydroxyethyl Disulfide: GSTA1
Carphenazine: DRD1, DRD2, DRD5
  A propanone that has formula C24H31N3O2S. (Chemical Entities of Biological Interest Ontology, CHEBI_51235)
Aminolevulinic acid: ALAD, SLC15A1, SLC15A2
